Organism: Homo sapiens
Source: Rat Genome Database disease ontology annotations
Evidence codes: EXP inferred from experiment; IAGP association of genotype and phenotype

Genes annotated directly (1):
- TBC1D24 (TBC1 domain family member 24): EXP from CTD; IAGP from ClinVar; IAGP from OMIM; 6 more

Disease: Rolandic epilepsy-paroxysmal exercise-induced dystonia-writer's cramp syndrome
An infancy electroclinical syndrome characterized by onset of focal seizures in infancy and exercise-induced dystonia in childhood that has material basis in homozygous or compound heterozygous mutation in the TBC1D24 gene on chromosome 16p13.3.
Identifier: DOID:0111645
Synonyms: EPRPDC; RE-PED-WC; Rolandic epilepsy, with paroxysmal exercise-induced dystonia and writer's cramp; Rolandic-type focal motor epilepsy and exercise-induced dystonia
Parent terms: is a infancy electroclinical syndrome; is a autosomal recessive disease; is a benign epilepsy with centrotemporal spikes; is a dystonia
